# Respiratory abnormalities

Organism: Homo sapiens
Source: Enrichr library PheWeb 2019
Set type: genes mapped to variants associated with a trait
Resource: http://pheweb.sph.umich.edu/

Genes (29):
- ACOT11 (acyl-CoA thioesterase 11)
- AGR3 (anterior gradient 3, protein disulphide isomerase family member)
- APOL5 (apolipoprotein L5)
- ARL5B (ARF like GTPase 5B)
- ATG4C (autophagy related 4C cysteine peptidase)
- ATXN7L1 (ataxin 7 like 1)
- CACNG6 (calcium voltage-gated channel auxiliary subunit gamma 6)
- CDYL (chromodomain Y like)
- DGKB (diacylglycerol kinase beta)
- DOCK4 (dedicator of cytokinesis 4)
- HTR2C (5-hydroxytryptamine receptor 2C)
- IPMK (inositol polyphosphate multikinase)
- MLLT3 (MLLT3 super elongation complex subunit)
- MUC22 (mucin 22)
- NKAIN2 (sodium/potassium transporting ATPase interacting 2)
- NXPH1 (neurexophilin 1)
- OR2B2 (olfactory receptor family 2 subfamily B member 2)
- OR2B6 (olfactory receptor family 2 subfamily B member 6)
- PHACTR2 (phosphatase and actin regulator 2)
- RALGDS (ral guanine nucleotide dissociation stimulator)
- RAP2A (RAP2A, member of RAS oncogene family)
- SCGB2A1 (secretoglobin family 2A member 1)
- SEL1L (SEL1L adaptor subunit of SYVN1 ubiquitin ligase)
- SORCS2 (sortilin related VPS10 domain containing receptor 2)
- TUSC1 (tumor suppressor candidate 1)
- ZKSCAN8 (zinc finger with KRAB and SCAN domains 8)
- ZNF165 (zinc finger protein 165)
- ZSCAN16 (zinc finger and SCAN domain containing 16)
- ZSCAN9 (zinc finger and SCAN domain containing 9)
